Organism: Schizosaccharomyces pombe
Source: Gene Ontology annotations
Aspect: biological process
Evidence codes: IBA biological aspect of ancestor; IDA direct assay; IMP mutant phenotype; IPI physical interaction

Genes annotated directly (6):
- set13 (ribosome L32 lysine methyltransferase Set13): involved in, IMP PMID:20444689
- hri2 (eIF2 alpha kinase Hri2): involved in, IMP PMID:12242291; IMP (happens during cellular response to nitrogen starvation) PMID:23687372; IBA
- sty1 (mitogen-activated protein kinase Sty1): involved in, IPI with tif301 PMID:18065650
- hri1 (eIF2 alpha kinase Hri1): involved in, IMP (happens during cellular response to nitrogen starvation) PMID:23687372; IBA
- sum3 (translation initiation RNA helicase Sum3): involved in, IDA (happens during cellular response to nitrogen starvation; has input cdc13) PMID:10725227; IDA (happens during cellular response to nitrogen starvation; has input cig2) PMID:10725227
- gcn2 (eIF2 alpha kinase Gcn2): involved in, IMP (happens during cellular response to nitrogen starvation) PMID:23687372

GO term: negative regulation of cytoplasmic translational initiation in response to stress
Any process that stops, prevents or reduces the rate of cytoplasmic translation initiation as a result of a stimulus indicating the organism is under stress.
Identifier: GO:1990625
Parent terms: is a negative regulation of translation in response to stress; is a negative regulation of translational initiation in response to stress; is a negative regulation of cytoplasmic translational initiation; is a regulation of cytoplasmic translational initiation in response to stress
